DG(18:0/0:0/18:1n7)
Homo sapiens, Harmonizome dataset HMDB Metabolites of Enzymes

Link: http://www.hmdb.ca/metabolites/HMDB56042
Set type: metabolite
Association: protein-metabolite associations by manual literature curation
Measurement: association by literature curation

Genes (108):
AGK, AKAP13, ARAF, ARHGAP29, ARHGAP45, ARHGEF2, ARHGEF28, AWAT1, AWAT2, BRAF, CDC42BPA, CDC42BPB, CDC42BPG, CDIPT, CDS1, CDS2, CEL, CHPT1, CIT, DAGLA, DAGLB, DEF8, DGAT1, DGAT2, DGAT2L6,
DGKA, DGKB, DGKD, DGKE, DGKG, DGKH, DGKI, DGKK, DGKQ, GAL3ST1, GMIP, KSR1, KSR2, LIPC, LIPE, LIPF, LIPG, LPL, MOGAT1, MOGAT2, MOGAT3, MYO9B, PCYT1A, PGS1, PITPNM1,
PLCB1, PLCB2, PLCB3, PLCB4, PLCD1, PLCD3, PLCD4, PLCE1, PLCG1, PLCG2, PLCH1, PLCH2, PLCZ1, PLEKHM1, PLEKHM3, PLPP1, PLPP2, PLPP3, PNLIP, PNLIPRP1, PNLIPRP2, PNLIPRP3, PNPLA2, PNPLA3, PNPLA4,
PRKCA, PRKCB, PRKCD, PRKCE, PRKCG, PRKCH, PRKCI, PRKCQ, PRKCZ, PRKD1, PRKD2, PRKD3, RAF1, RAPGEF2, RASGRP1, RASGRP2, RASGRP4, RASSF1, ROCK1, ROCK2, SGMS1, SGMS2, SLC27A1, STAC3, TNS2,
TRPC3, TRPC6, TRPC7, UNC13A, UNC13B, UNC13C, VAV2, VAV3
